Organism: Homo sapiens
Source: Enrichr library DepMap CRISPR GeneDependency CellLines 2023
Set type: genes whose CRISPR knockout reduces the fitness of a cancer cell line
Resource: https://depmap.org/

Genes (357):
XIAP, ANGPTL6, ASCC3, EDC4, CROCC, COG2, EMC4, FAM229A, MFNG, VPS53, SCYL1, KRTAP9-6, WDTC1, ZNF587, PREX1, TMEM240, FAF2, ATP5MK, ZBTB12, APC, MBTPS2, MT2A, HCRT, SLC38A2, CITED2,
MAST2, UBR5, YEATS2, NIPBL, PIK3CA, OR8B12, ZDHHC8, IER3, TRMT10C, DEFB129, HYAL2, LAGE3, EEFSEC, ASCL5, PLEKHM1, NFATC2IP, TUBD1, MATN1, HES7, WSB2, VPS54, TSEN34, IGFBP3, NFRKB, PDCD6IP,
KHDC4, C1QTNF4, MUS81, TRAPPC2L, UBE2J2, RCN2, LST1, CBLN1, CUL2, TSFM, TM9SF2, SLC2A1, FFAR2, EIF4E2, ZNF785, PUM1, CCDC6, HOXB9, HOXC9, RHPN1, CWC25, PRRC2C, RNF40, LENG1, EIF3L,
TEDC2, SLC25A38, TNPO1, MRPS28, USP34, HOXC4, CHTOP, CTXN1, PAPPA, STEAP2, KCNK7, EPC1, PABIR1, ISYNA1, DNAAF5, DDA1, TEKT2, SDHAF1, UNC50, YBX3, DICER1, BRD2, IGF2BP2, ZBED11, TEPSIN,
TLCD1, FBXO42, ANKRD34A, UQCRQ, HLA-E, FBXL6, AARS2, VDAC2, SELENOH, CETN3, LELP1, HDHD5, CKS2, COG4, ZMIZ1, ATP1B3, ITGB5, FGFBP3, MED7, LRRC1, PRKACG, COX8A, NDE1, VWA5B2, CKAP2,
SIK1, FZR1, ITGA1, SLIRP, GCN1, CTAGE9, H2AC25, LAMTOR4, PTMS, UBE2S, HNRNPUL2, ARF6, NRBF2, MT1X, HK2, MRPL28, USP24, STUB1, PIAS1, CAND1, H3C4, EIF2AK4, H1-2, MBTD1, TADA2A,
SACK1G, RAB23, ONECUT3, FERMT2, CAB39, PEX11B, MRE11, ZFC3H1, RUNDC3A, ZEB2, PRCC, GON4L, UBE2K, NUDT16L1, UBE2O, MCIDAS, TXNRD1, BRMS1, LARP6, PPP1R3E, KIF14, NISCH, MARCHF5, CIT, SLC25A5,
RBM15, RFC1, CSH2, RBM10, WAC, HSP90AB1, SH3BP5L, USE1, EXT2, UBE2H, MCMBP, PSMF1, GOLGA6B, GPI, RNF168, DDX19A, RAB6A, COA5, MED19, SMIM3, FKBP1A, MT1A, TUSC2, COXFA4, COQ2,
CDC42SE1, BTAF1, JMJD6, HNRNPA1L2, DNAJA1, KRAS, MIOS, KLHL11, ABHD2, NDUFA6, LIAS, NDUFB4, SMG8, SPAG4, APH1A, OLFML2B, RCOR2, KEAP1, SOWAHC, OR4K1, RILP, IRS2, CCDC71L, WDR48, PRG4,
GPX8, THRSP, PXYLP1, CYP4F11, H2AC7, FURIN, TMEM167A, EIF3K, LYRM2, TRIM9, DRC11, CD276, XYLT2, RANBP1, LSM12, CCDC137, PSPC1, RSRC2, SMIM7, BLTP2, KRTAP4-9, FBXW4, H3C11, PI4KB, NDUFA2,
DPH6, SINHCAF, CASC3, EPC2, NSMCE2, TEX46, UBE4B, USP18, H4C7, ALG10B, SEPSECS, HSF1, PIGY, PPL, STAMBP, NXT1, FLI1, ARF3, E2F3, SEPHS2, TWNK, KRTAP10-1, RABL2A, SETDB1, XRCC1,
DNAJB6, ERBB4, PDE12, CLK2, COX5B, CELSR3, DROSHA, BOLA3, PSAT1, VEZF1, PDSS1, EXT1, DUXA, SLC30A9, TCERG1, HIKESHI, H2AC21, KRTAP4-3, OR7G2, RHOF, HIGD2A, SUGP2, MEIOC, TMEM151A, C2orf68,
ZFP36L2, INSR, TOX4, TAS2R10, PYURF, PRRC2A, YME1L1, WDR59, PIGS, EEF1AKMT2, SCNM1, GOT2, GLRX5, TM2D2, SLC25A26, HAP1, THAP3, LIPM, CHTF18, ZNF469, SMCHD1, THRAP3, UXS1, XKR7, TUFM,
HOXC10, CSTF2, NSMCE1, ZNF688, UCHL5, COG6, GLRX3, ZNF93, PCED1B, TRIM46, SLC36A1, ZRANB2, TACC3, PRPF39, MYBL2, ANAPC13, NDUFS3, PCDHGC3, SLC39A10, PPIH, LARP1, OR4C46, KCNJ9, COIL, PPCS,
RAB43, TMEM216, NEUROG1, GSDMD, TXNDC17, EPOP, GSTM3

Gene set: SK-N-MC
